exon-exon junction complex binding
Rattus norvegicus, Gene Ontology annotations

Binding to an exon-exon junction complex, a protein complex deposited by the spliceosome upstream of messenger RNA exon-exon junctions. The exon-exon junction complex provides a binding platform for factors involved in mRNA export and nonsense-mediated mRNA decay.

Identifier: GO:1990448
Synonyms: EJC binding
Parent terms: is a protein-containing complex binding
Aspect: molecular function
Evidence codes: ISO sequence orthology

Genes annotated directly (1):
- Cpsf6 (cleavage and polyadenylation specific factor 6): enables, ISO
